# PMC4548914-12866 2015 508 MOESM2 ESM.xlsx-GLU Vs LAC GLU up-ID

Organism: Homo sapiens
Source: Enrichr library Rummagene signatures
Set type: gene sets mined from supplementary tables of open-access papers
Resource: https://rummagene.com/

Labelled up (379):
TBKBP1, RTN4RL2, DUOX2, GRIN2D, NALF2, RIPOR1, PTCH2, HSPA12B, CPLX1, BCAR1, ZC3H4, CDHR5, NCOA5, AJM1, CNOT3, PRR12, SCAF1, MCIDAS, RIN1, SLC29A2, ZNF219, PHETA1, RTN4R, BEAN1, COL9A2,
LTBP3, LARGE2, NEU4, LOXL1, CHRDL2, DOT1L, SETD1A, LRFN1, ATP6V0C, MRTFA, UNK, INPP5E, ATN1, RPUSD1, RBM14, FBRS, PKMYT1, SLC43A2, DBNDD1, FOXJ1, VWA7, PRRT4, DLX5, KIF26A, FAM78A,
HNF4A, ZFP64, NKX1-2, HGS, SH2D5, ZNF777, ZNF668, ADAMTSL5, MTSS2, CDK5R1, PNPLA2, WDR97, ZNF579, PCED1B, CEBPA, SLC6A13, CABLES1, ATP13A2, AGER, NLGN3, SP5, ADGRG1, NOC4L, B9D2, AGRN,
RAB11B, MCOLN1, PALM, FASN, TTLL12, IGF2, DOLK, PRR22, LINGO1, NDOR1, ZNF385A, FNDC8, GRIN3B, CDT1, SLC52A2, MAP1S, ZNF703, PLCH2, ZNF205, ADORA1, APOD, DAGLA, CYP1B1, PRKAR1B, ARHGAP33,
CSF3, TNRC18, ZNF696, NPC1L1, NKD2, POU2F2, DNAAF5, FOXA2, PROB1, NOTUM, SLC29A4, FGF19, GLI2, RHBDF2, CROCC, CHTF18, IRF2BP1, TMEM201, IRX5, NHERF2, JMJD8, HCN2, SLC25A18, RNF208, NPFF,
OTX1, EPO, TP73, ZNF775, CRACR2B, SEPTIN9, FOXA1, IDUA, AKT1S1, SF3A2, CEL, DPF1, SMARCA4, WDR24, CASKIN1, WNK4, ARHGAP39, ZBTB45, BCAM, CBARP, NPW, LRRC75B, TBX3, CRTC2, PCSK4,
FBF1, MGRN1, ASB16, ASIC3, RFX1, SLC10A4, CAPN15, MVB12B, LTBR, GPC1, NACC1, MED16, PITX1, GDF1, MNT, ZNF865, ZNF598, DUOXA2, TMEM86B, LTBP4, TMEM259, SCRIB, CYP2S1, SACK1H, HNF1A,
CLIP3, ATF5, CHAD, CPNE7, CKM, SLC25A22, TLX1, TRIM8, GGN, PLA2G2A, WIZ, MLLT1, FAM229A, PIGQ, BGN, C1QL1, WDR62, CRTC1, LMF1, ACAP3, CREB3L1, TCF3, TMEM184A, MLXIPL, GATA5,
PGC, NELFA, FBRSL1, ZNF213, MAPK15, CLPTM1, TFAP4, BAIAP2L2, NEURL2, ZDHHC8, LHX3, PPP1R10, VWA1, MAFB, MOSPD3, PHLDA2, H2AX, LRCH4, CIZ1, FIZ1, APC2, SLC52A1, CDC42EP1, C1QTNF4, ZBTB7B,
TNFRSF25, SMTN, CEBPB, IRX4, DOK7, SHISA8, FOXP4, IRX3, VAX2, CHERP, FGFRL1, CCDC106, BTBD2, IGSF9, COL2A1, CASZ1, ZFP36L2, COL18A1, TBX1, ZNF503, NFIC, DMWD, PANX2, NEURL1, ULK1,
PIAS4, ALOX12B, FZD2, ZC3H3, CC2D1A, FAM181B, SORBS3, CIC, PAX9, CHST3, H2BC26, FOXB1, TONSL, DOK3, CLCN7, BICRA, CTRB1, DLL1, CLASRP, DYRK1B, SCLY, PIP5K1C, CCNO, CELF3, KCNC3,
PPP1R13L, RAVER1, MIB2, ASPNAT, SLC35D3, NKPD1, ADAP1, RASIP1, TESK1, CORO7, LMTK1, SLC8A2, FZD10, ZMIZ2, ATP13A1, ZNF710, TNK2, CAMSAP3, ZNF362, PRR36, HBA2, FGFR4, MED25, SIX5, ATP2A3,
BHLHE41, CLUH, TGFB1, GARIN1A, C1QTNF1, REEP6, ERF, LAG3, CHI3L1, FOXO6, ZNF414, TAS1R3, HBA1, PAK4, DMPK, MAZ, SCARF2, SLC49A3, SBK1, MBD6, CHGA, LMTK3, ZMYND15, MROH6, TEKT3,
FAM222A, RBBP8NL, TCF7L1, EME2, HGH1, EPN3, RBM14-RBM4, RNPEPL1, BCL3, MYRF, LRP3, AHDC1, CTRB2, TTYH3, ZNF467, IRF2BPL, PRRT2, CHST13, ECM1, MNX1, SMAD6, HGFAC, LMX1B, ARMC5, TBX2,
CYSRT1, ZNF689, SIPA1L3, CPTP, MEGF6, TAF1C, LMF2, SUV39H1, CEND1, DLX2, DNAJB13, ZFP41, ATXN2L, AMH, CCDC157, MAPK7, ZNF628, REXO1, ZFPM1, WDR81, CEP170B, LRP5, CACNA1H, SP2, BRSK2,
SPHK2, SNAI3, NCOR2, NCKAP5L

Study: PMC4548914
